intrahepatic cholestasis
Homo sapiens, Alliance of Genome Resources disease annotations

A cholestasis characterized by impairment of the bile flow caused by obstruction located in liver.

Identifier: DOID:1852
Synonyms: intrahepatic bile duct obstruction; Intrahepatic Biliary Stases; Intrahepatic Biliary Stasis; intrahepatic cholestases; neonatal intrahepatic cholestasis
Parent terms: is a cholestasis; is a liver disease
Child terms with annotated genes: progressive familial intrahepatic cholestasis (16); intrahepatic cholestasis of pregnancy (4); benign recurrent intrahepatic cholestasis (2); congenital bile acid synthesis defect 4 (1); primary biliary cholangitis (81); Alagille syndrome (2)
Evidence codes: IAGP association of genotype and phenotype; IDA direct assay; IEA electronic annotation; IEP expression pattern

Associated genes (16):
- ABCB11 (ATP binding cassette subfamily B member 11): implicated, IAGP PMID:9806540
- ABCB4 (ATP binding cassette subfamily B member 4): implicated via orthology, IEA based on Abcb4 (Mmu) | implicated, IDA PMID:30935993; IAGP PMID:18781607
- ATP8B1 (ATPase phospholipid transporting 8B1): implicated, IAGP PMID:9500542 | implicated via orthology, IEA based on Atp8b1 (Mmu)
- CXCL2 (C-X-C motif chemokine ligand 2): marker via orthology, IEA based on Cxcl2 (Rno)
- CXCL8 (C-X-C motif chemokine ligand 8): marker, IEP PMID:24493287
- ENTPD1 (ectonucleoside triphosphate diphosphohydrolase 1): marker via orthology, IEA based on Entpd1 (Rno)
- HSD3B7 (hydroxy-delta-5-steroid dehydrogenase, 3 beta- and steroid delta-isomerase 7): implicated, IAGP PMID:12679481
- IL17F (interleukin 17F): marker via orthology, IEA based on Il17f (Rno)
- LTC4S (leukotriene C4 synthase): marker via orthology, IEA based on Ltc4s (Rno)
- NR0B2 (nuclear receptor subfamily 0 group B member 2): marker via orthology, IEA based on Nr0b2 (Rno)
- NR1H4 (nuclear receptor subfamily 1 group H member 4): implicated via orthology, IEA based on Nr1h4 (Rno)
- SLC22A1 (solute carrier family 22 member 1): marker via orthology, IEA based on Slc22a1 (Rno)
- SLC22A2 (solute carrier family 22 member 2): marker via orthology, IEA based on Slc22a2 (Rno)
- SLC25A12 (solute carrier family 25 member 12): implicated via orthology, IEA based on AGC1 (Sce)
- SLC25A13 (solute carrier family 25 member 13): implicated via orthology, IEA based on AGC1 (Sce)
- SLC25A18 (solute carrier family 25 member 18): implicated via orthology, IEA based on AGC1 (Sce)

Further genes annotated to more specific terms (95):
- ABCA1 (ATP binding cassette subfamily A member 1)
- ABCC2 (ATP binding cassette subfamily C member 2)
- ACE (angiotensin I converting enzyme)
- ACE2 (angiotensin converting enzyme 2)
- AGT (angiotensinogen)
- ALPG (alkaline phosphatase, germ cell)
- ALPI (alkaline phosphatase, intestinal)
- ALPL (alkaline phosphatase, biomineralization associated)
- ALPP (alkaline phosphatase, placental)
- AMACR (alpha-methylacyl-CoA racemase)
- AQP4 (aquaporin 4)
- ATP10A (ATPase phospholipid transporting 10A (putative))
- ATP10B (ATPase phospholipid transporting 10B (putative))
- ATP10D (ATPase phospholipid transporting 10D (putative))
- CA1 (carbonic anhydrase 1)
- CA2 (carbonic anhydrase 2)
- CCL5 (C-C motif chemokine ligand 5)
- CCN2 (cellular communication network factor 2)
- CD14 (CD14 molecule)
- CD68 (CD68 molecule)
- CDKN1A (cyclin dependent kinase inhibitor 1A)
- CENPB (centromere protein B)
- COL1A1 (collagen type I alpha 1 chain)
- CPEB1 (cytoplasmic polyadenylation element binding protein 1)
- CPEB4 (cytoplasmic polyadenylation element binding protein 4)
- CTLA4 (cytotoxic T-lymphocyte associated protein 4)
- DAG1 (dystroglycan 1)
- DNASE1 (deoxyribonuclease 1)
- ENTPD2 (ectonucleoside triphosphate diphosphohydrolase 2)
- FAS (Fas cell surface death receptor)
- FOXP3 (forkhead box P3)
- GCH1 (GTP cyclohydrolase 1)
- HAMP (hepcidin antimicrobial peptide)
- HDAC3 (histone deacetylase 3)
- HHIP (hedgehog interacting protein)
- HLA-DQA1 (major histocompatibility complex, class II, DQ alpha 1)
- HMOX1 (heme oxygenase 1)
- ICAM1 (intercellular adhesion molecule 1)
- IFNG (interferon gamma)
- IL10 (interleukin 10)
- IL10RA (interleukin 10 receptor subunit alpha)
- IL12A (interleukin 12A)
- IL12RB1 (interleukin 12 receptor subunit beta 1)
- IL18 (interleukin 18)
- IL1B (interleukin 1 beta)
- IL4 (interleukin 4)
- IL6 (interleukin 6)
- JAG1 (jagged canonical Notch ligand 1)
- JAK2 (Janus kinase 2)
- KIF12 (kinesin family member 12)
- KRT18 (keratin 18)
- LBR (lamin B receptor)
- LEP (leptin)
- LEPR (leptin receptor)
- MAP3K14 (mitogen-activated protein kinase kinase kinase 14)
- MAS1 (MAS1 proto-oncogene, G protein-coupled receptor)
- MIR21 (microRNA 21)
- MIR223 (microRNA 223)
- MMP13 (matrix metallopeptidase 13)
- MMP2 (matrix metallopeptidase 2)
- MMP3 (matrix metallopeptidase 3)
- MMP9 (matrix metallopeptidase 9)
- MSN (moesin)
- MUC2 (mucin 2, oligomeric mucus/gel-forming)
- MYO5B (myosin VB)
- NOS2 (nitric oxide synthase 2)
- NOS3 (nitric oxide synthase 3)
- NOTCH2 (notch receptor 2)
- NR3C1 (nuclear receptor subfamily 3 group C member 1)
- NUP62 (nucleoporin 62)
- PDE5A (phosphodiesterase 5A)
- PPARGC1A (PPARG coactivator 1 alpha)
- PSKH1 (protein serine kinase H1)
- RELA (RELA proto-oncogene, NF-kB subunit)
- REN (renin)
- RHOA (ras homolog family member A)
- ROCK2 (Rho associated coiled-coil containing protein kinase 2)
- RPS6KB1 (ribosomal protein S6 kinase B1)
- SELL (selectin L)
- SEMA7A (semaphorin 7A (JohnMiltonHagen blood group))
- SLC51A (solute carrier family 51 member A)
- SLCO1A2 (solute carrier organic anion transporter family member 1A2)
- SLCO1C1 (solute carrier organic anion transporter family member 1C1)
- SOD2 (superoxide dismutase 2)
- STAT4 (signal transducer and activator of transcription 4)
- TJP2 (tight junction protein 2)
- TLR9 (toll like receptor 9)
- TNF (tumor necrosis factor)
- USP53 (ubiquitin specific peptidase 53)
- UTP4 (UTP4 small subunit processome component)
- VDR (vitamin D receptor)
- VEGFA (vascular endothelial growth factor A)
- VPS33B (VPS33B late endosome and lysosome associated)
- ZC3H12A (zinc finger CCCH-type containing 12A)
- ZFYVE19 (zinc finger FYVE-type containing 19)
